Gene set: Lake Et al.Science.Ex5:Brain
Species: Homo sapiens
Database: Enrichr library CellMarker Augmented 2021
Set type: marker genes of a cell type
Resource: http://biocc.hrbmu.edu.cn/CellMarker/

Genes (9):
ARSJ, IFITM10, RCSD1, IL1RAPL2, ABCC9, ACOT11, RNF182, TLL1, ADTRP
